Organism: Saccharomyces cerevisiae S288C
Source: Gene Ontology annotations
Aspect: molecular function
Evidence codes: IBA biological aspect of ancestor; IDA direct assay; IEA electronic annotation

Genes annotated directly (1):
- RBK1: enables, IDA (part of D-ribose catabolic process) PMID:28921561; IDA PMID:41110570; IEA; IBA

GO term: ribokinase activity
Catalysis of the reaction: ATP + D-ribose = ADP + D-ribose 5-phosphate.
Identifier: GO:0004747
Parent terms: is a phosphotransferase activity, alcohol group as acceptor; is a carbohydrate kinase activity
